Billuart-type X-linked syndromic intellectual developmental disorder
Drosophila melanogaster, Alliance of Genome Resources disease annotations

A syndromic X-linked intellectual disability characterized by moderately to severely impaired intellectual development, cerebellar hypoplasia, and seizures that has material basis in mutation in the oligophrenin-1 gene on chromosome Xq12.

Identifier: DOID:0080311
Synonyms: MRX60; MRXSBL; OPHN1-RELATED DISORDER; X-LINKED INTELLECTUAL DISABILITY-CEREBELLAR HYPOPLASIA SYNDROME; X-linked mental retardation 60; X-linked mental retardation with cerebellar hypoplasia and distinctive facial appearance
Parent terms: is a syndromic X-linked intellectual disability
Evidence codes: IEA electronic annotation

Associated genes (1):
- Graf (GTPase regulator associated with FAK): implicated, CEA (Graf<1>) PMID:33892766; CEA (Df(1)BSC756|Graf<1>) PMID:33892766 | implicated via orthology, IEA based on OPHN1 (Hsa)
